# Lymphocytic vasculitis

Organism: Homo sapiens
Source: Enrichr library Rare Diseases AutoRIF ARCHS4 Predictions
Set type: genes associated with a disease
Resource: https://amp.pharm.mssm.edu/geneshot/

Genes (200):
TRAF1 ARHGAP45 LILRB1 FERMT3 FGR C3AR1 APOL3 PIK3CD OAS2 THEMIS2 PARP12 PARVG HLA-E HELZ2 PLAUR ARHGAP25 RIN3 MSC MYO1G CYTH1 C5AR1 PIK3R5 NFKB2 APOBR UNC93B1
SAMSN1 APBB1IP TAGAP FCGRT STXBP2 BCL3 LGALS9 WAS ARPC1B IRF1 GRAMD1A LITAF SH3BP1 GBP2 NCF2 CYBA RELB PTPN6 GPR132 VASP CSK GPSM3 CD4 ARHGAP4 WIPF1
TYMP DHX58 SIGLEC9 SQOR CCR1 AMPD3 PLCB2 CTSZ IL2RG ARRB2 NLRC5 IL6R ARHGEF1 IRF7 TNIP1 PPM1M RPS6KA1 MGAT1 TRIM25 SBNO2 ADORA2A SASH3 AKNA IRF5 CDC42SE1
CSF2RB IRF9 RASSF5 TLR2 MYO1F PPP1R18 CD48 ACSL1 FMNL1 GPR84 IL4R RNF19B NFKB1 MAN2B1 B2M CD53 TLR8 PTAFR NFKBIE ICAM1 EHD1 EVI2B ARAP1 CYTH4 TAP1
ADCY7 NCF1 IKZF1 NCF4 NPL GRK2 RUNX3 PRKCD SPI1 SLC15A3 LPXN PILRA DENND1C LILRB4 HCK SECTM1 NCF1B SLAMF1 LAPTM5 SOCS1 ADA2 PIM3 PLEKHO2 SLC43A2 TNFAIP2
CASP4 ZC3H12A AP5B1 ISG20 TNFAIP8 ADAM8 LILRA6 TNFRSF1B MX2 NCF1C RASAL3 SELPLG STAT6 ADGRE2 AOAH PTPRC STAT5A PLEKHO1 CD3E CD274 GRN TCIRG1 LSP1 PARP10 ARHGAP9
NCKAP1L DOCK2 ARHGAP30 ARHGAP27 ARID5A SMAP2 JAK3 CORO1A FCER1G TNFRSF14 LCP2 TYROBP GMIP SIGLEC1 ADGRE5 VSIR HCLS1 NOD2 TGFB1 CD68 VAV1 NFAM1 HLA-B SLAMF7 PSTPIP1
OGFR OSCAR NINJ1 CTSS IFI30 EMILIN2 MYO9B LCP1 RAC2 MOB3A MYD88 ELF4 IL10RA EFHD2 ITGAX LRRC25 AQP9 HLA-A LILRB3 STX11 CCR5 LYN PIK3AP1 LILRB2 RHOG
